GO Biological Process Annotations 2023
Organism: Homo sapiens
Source: Harmonizome
curated annotations of genes with biological processes

## pyrimidine deoxyribonucleoside metabolic process
The chemical reactions and pathways involving any one of a family of organic molecules consisting of a pyrimidine base covalently bonded to a sugar deoxyribose (a deoxyribonucleoside). (Gene Ontology, GO_0046125)
Genes: TK1

## 3'-phosphoadenosine 5'-phosphosulfate biosynthetic process
The chemical reactions and pathways resulting in the formation of 3'-phosphoadenosine 5'-phosphosulfate, a naturally occurring mixed anhydride. It is an intermediate in the formation of a variety of sulfo compounds in biological systems. (Gene Ontology, GO_0050428)
Genes: PAPSS1, PAPSS2

## dendrite extension
Long distance growth of a single dendrite involved in cellular development. (Gene Ontology, GO_0097484)
Genes: AUTS2, CDKL3, LLPH, SH3GL2, SLC9A6, TMEM108

## cellular response to genistein
Any process that results in a change in state or activity of a cell (in terms of movement, secretion, enzyme production, gene expression, etc.) as a result of a genistein stimulus. (Gene Ontology, GO_0071412)
Genes: UGT3A2

## complement component C5a signaling pathway
A series of molecular signals generated as a consequence of a the C5a component of the complement pathway binding to a complement receptor, and ending with regulation of a downstream cellular process. C5a is a peptide derived from the C5 complement factor. (Gene Ontology, GO_0038178)
Genes: C5AR1

## phosphatidylserine catabolic process
The chemical reactions and pathways resulting in the breakdown of phosphatidylserines, any of a class of glycerophospholipids in which the phosphatidyl group is esterified to the hydroxyl group of L-serine. (Gene Ontology, GO_0006660)
Genes: ABHD12, ABHD12B, ABHD16A, ABHD16B

## apoptotic chromosome condensation
The compaction of chromatin during apoptosis. (Gene Ontology, GO_0030263)
Genes: ACIN1, DFFB, ERN2, GPER1, TOP2A

## positive regulation of neuromuscular synaptic transmission
Any process that activates or increases the frequency, rate or extent of neuromuscular synaptic transmission. (Gene Ontology, GO_1900075)
Genes: NLGN1, RAPSN

## regulation of hypersensitivity
Any process that modulates the frequency, rate, or extent of hypersensitivity. (Gene Ontology, GO_0002883)
Genes: CCR7, FUT7

## positive regulation of protein-glutamine gamma-glutamyltransferase activity
Genes: CD200, PLAAT4

## morphogenesis of an epithelial fold
The morphogenetic process in which an epithelial sheet bends along a linear axis. (Gene Ontology, GO_0060571)
Genes: LUZP1

## substrate-independent telencephalic tangential interneuron migration
The directional movement of tangentially migrating interneurons that are not guided by attaching to extracellular substrates. (Gene Ontology, GO_0021843)
Genes: ARL13B

## ghrelin secretion
Genes: FFAR4

## alditol catabolic process
The chemical reactions and pathways resulting in the breakdown of alditols, any polyhydric alcohol derived from the acyclic form of a monosaccharide by reduction of its aldehyde or keto group to an alcoholic group. (Gene Ontology, GO_0019405)
Genes: TKFC, TPI1

## negative regulation of cellular respiration
Any process that stops, prevents or reduces the frequency, rate or extent of cellular respiration. (Gene Ontology, GO_1901856)
Genes: ACTN3, HSP90B2P, MLXIPL, PDE12, PPIF

## positive regulation of skeletal muscle hypertrophy
Genes: MYMK

## lactam catabolic process
The chemical reactions and pathways resulting in the breakdown of lactams, any cyclic amides of amino carboxylic acids, having a 1-azacycloalkan-2-one structure, or analogues having unsaturation or heteroatoms replacing one or more carbon atoms of the ring. (Gene Ontology, GO_0072340)
Genes: DPEP1

## metanephric interstitial fibroblast development
The process whose specific outcome is the progression of a metanephric interstitial fibroblast over time, from its formation to the mature structure. (Gene Ontology, GO_0072259)
Genes: OXSR1

## negative regulation of lipoprotein metabolic process
Any process that stops, prevents, or reduces the frequency, rate or extent of the chemical reactions and pathways involving lipoproteins, any conjugated, water-soluble protein in which the nonprotein group consists of a lipid or lipids. (Gene Ontology, GO_0050748)
Genes: ITGAV, ITGB3, TSPO

## indole-containing compound catabolic process
The chemical reactions and pathways resulting in the breakdown of compounds that contain an indole (2,3-benzopyrrole) skeleton. (Gene Ontology, GO_0042436)
Genes: ACMSD, IDO1, IL4I1, KMO, KYNU

## renal tubule development
The progression of the renal tubule over time from its formation to the mature form. A renal tubule is a tube that filters, re-absorbs and secretes substances to rid an organism of waste and to play a role in fluid homeostasis. (Gene Ontology, GO_0061326)
Genes: COL4A1, MEF2C, MTSS1, PKD2, STAT1

## L-phenylalanine catabolic process
The chemical reactions and pathways resulting in the breakdown of phenylalanine, 2-amino-3-phenylpropanoic acid. (Gene Ontology, GO_0006559)
Genes: FANCA, GSTZ1, HGD, IL4I1, QDPR, TAT

## peptidyl-aspartic acid modification
The modification of peptidyl-aspartic acid. (Gene Ontology, GO_0018197)
Genes: ASPH, NAA20, NAA80

## cardiac cell fate determination
The process involved in cardiac cell fate commitment. Once determination has taken place, a cell becomes committed to differentiate down a particular pathway regardless of its environment. (Gene Ontology, GO_0060913)
Genes: ISL1, MESP1, SOX17

## propionyl-CoA biosynthetic process
Genes: ACAT1

## fructose import across plasma membrane
Genes: SLC2A5

## protein geranylgeranylation
The covalent attachment of a geranylgeranyl group to a protein. (Gene Ontology, GO_0018344)
Genes: CHM, CHML, FNTA, PGGT1B, RABGGTA, RABGGTB

## endothelial tube lumen extension
Genes: RHOA, STARD13

## glutamate secretion
The controlled release of glutamate by a cell. The glutamate is the most abundant excitatory neurotransmitter in the nervous system. (Gene Ontology, GO_0014047)
Genes: GIPC1, GJA1

## transepithelial water transport
The directed movement of water (H2O) from one side of an epithelium to the other. (Gene Ontology, GO_0035377)
Genes: AQP1, AQP8, CFTR, SLC5A1

